# DEMECARIUM BROMIDE

Organism: Homo sapiens
Source: DSigDB
Evidence: approved drug, PubChem bioassay activity

Targets (1):
- ACHE (acetylcholinesterase (Yt blood group))
